Gene set: RBBP6
Organism: Homo sapiens
Source: Harmonizome dataset MSigDB Cancer Gene Co-expression Modules
Set type: co-expressed gene
Association: gene-gene associations by co-expression of genes across collections of microarray samples
Measurement: gene expression by microarray or RNA-seq
retinoblastoma binding protein 6. The retinoblastoma tumor suppressor (pRB) protein binds with many other proteins. In various human cancers, pRB suppresses cellular proliferation and is inactivated. Cell cycle-dependent phosphorylation regulates the activity of pRB. This gene encodes a protein which binds to underphosphorylated but not phosphorylated pRB. Multiple alternatively spliced transcript variants that encode different isoforms have been found for this gene. [provided by RefSeq, Jul 2008] (NCBI Entrez Gene Database, 5930)
Link: http://www.broadinstitute.org/gsea/msigdb/cards/GNF2_RBBP6

Genes (70):
- EXOSC8 (exosome component 8)
- CDV3 (CDV3 homolog)
- PABPN1 (poly(A) binding protein nuclear 1)
- SMARCA5 (SNF2 related chromatin remodeling ATPase 5)
- AIMP1 (aminoacyl tRNA synthetase complex interacting multifunctional protein 1)
- PDS5A (PDS5 cohesin associated factor A)
- FIP1L1 (factor interacting with PAPOLA and CPSF1)
- RBM15 (RNA binding motif protein 15)
- RBMX (RNA binding motif protein X-linked)
- NOL11 (nucleolar protein 11)
- THOC2 (THO complex subunit 2)
- DCLRE1C (DNA cross-link repair 1C)
- TRAPPC8 (trafficking protein particle complex subunit 8)
- WAPL (WAPL cohesin release factor)
- HSPA14 (heat shock protein family A (Hsp70) member 14)
- RSRC2 (arginine and serine rich coiled-coil 2)
- PMPCB (peptidase, mitochondrial processing subunit beta)
- SRSF7 (serine and arginine rich splicing factor 7)
- FBL (fibrillarin rRNA 2'-O-methyltransferase)
- RNF138 (ring finger protein 138)
- RBBP6 (RB binding protein 6, ubiquitin ligase)
- BPTF (bromodomain PHD finger transcription factor)
- DDX47 (DEAD-box helicase 47)
- INTS8 (integrator complex subunit 8)
- PAPOLA (poly(A) polymerase alpha)
- SRP72 (signal recognition particle 72)
- CCDC59 (coiled-coil domain containing 59)
- TARDBP (TAR DNA binding protein)
- TENT4A (terminal nucleotidyltransferase 4A)
- SCAF11 (SR-related CTD associated factor 11)
- THUMPD1 (THUMP domain 1 NAT10 acetyltransferase adaptor)
- PIKFYVE (phosphoinositide kinase, FYVE-type zinc finger containing)
- CDK5RAP1 (CDK5RAP1 mitochondrial tRNA methylthiotransferase)
- HNRNPA1 (heterogeneous nuclear ribonucleoprotein A1)
- ESF1 (ESF1 nucleolar pre-rRNA processing protein)
- UBXN4 (UBX domain protein 4)
- EIF3D (eukaryotic translation initiation factor 3 subunit D)
- GTF3A (general transcription factor IIIA)
- EIF3E (eukaryotic translation initiation factor 3 subunit E)
- PTMA (prothymosin alpha)
- HNRNPH3 (heterogeneous nuclear ribonucleoprotein H3)
- EIF4B (eukaryotic translation initiation factor 4B)
- MRPS31 (mitochondrial ribosomal protein S31)
- RPS7 (ribosomal protein S7)
- USP16 (ubiquitin specific peptidase 16)
- PNN (pinin, desmosome associated protein)
- CEBPZ (CCAAT enhancer binding protein zeta)
- UBP1 (upstream binding protein 1)
- BTAF1 (B-TFIID TATA-box binding protein associated factor 1)
- RBM39 (RNA binding motif protein 39)
- RBM34 (RNA binding motif protein 34)
- RPL35A (ribosomal protein L35a)
- HDAC1 (histone deacetylase 1)
- HNRNPDL (heterogeneous nuclear ribonucleoprotein D like)
- RPL5 (ribosomal protein L5)
- DDX50 (DExD-box helicase 50)
- FUS (FUS DNA/RNA binding protein)
- RPL22 (ribosomal protein L22)
- DDX18 (DEAD-box helicase 18)
- CNOT7 (CCR4-NOT transcription complex subunit 7)
- NGLY1 (N-glycanase 1)
- SRSF2 (serine and arginine rich splicing factor 2)
- NACA (nascent polypeptide associated complex subunit alpha)
- NOL8 (nucleolar protein 8)
- RPS23 (ribosomal protein S23)
- SUZ12 (SUZ12 polycomb repressive complex 2 subunit)
- NSA2 (NSA2 ribosome biogenesis factor)
- RBM25 (RNA binding motif protein 25)
- ZNF146 (zinc finger protein 146)
- OFD1 (OFD1 centriole and centriolar satellite protein)
